mitotic sister chromatid biorientation
Danio rerio, Gene Ontology annotations

The mitotic cell cycle process in which sister chromatids establish stable, end-on attachments to the plus ends of microtubules emanating from opposite spindle poles, oriented such that separation can proceed. This is the final step in metaphase plate congression.

Identifier: GO:1990758
Parent terms: is a sister chromatid biorientation; is a attachment of mitotic spindle microtubules to kinetochore
Aspect: biological process
Evidence codes: ISS sequence or structural similarity

Genes annotated directly (2):
- aurkb (aurora kinase B): involved in, ISS
- ndc80 (NDC80 kinetochore complex component): involved in, ISS
